Disease: primary cutaneous T-cell non-Hodgkin lymphoma
Species: Xenopus laevis
Database: Alliance of Genome Resources disease annotations
Description: A peripheral T-cell lymphoma that has material basis in a mutation of T cells.
Identifier: DOID:0060061
Synonyms: cutaneous T-cell lymphoma; cutaneous T-cell lymphomas; granulomatous slack skin
Parent terms: is a peripheral T-cell lymphoma
Child terms with annotated genes: Sezary's disease (1); mycosis fungoides (5)
Evidence codes: IEA electronic annotation

Associated genes (6):
- il18.L (interleukin 18 gene 1 L homeolog): marker via orthology, IEA based on IL18 (Hsa)
- ccl20.L (C-C motif chemokine ligand 20 L homeolog): marker via orthology, IEA based on CCL20 (Hsa)
- cdkn2b.S (cyclin-dependent kinase inhibitor 2B S homeolog): implicated via orthology, IEA based on CDKN2B (Hsa)
- ccl20.S (C-C motif chemokine ligand 20 S homeolog): marker via orthology, IEA based on CCL20 (Hsa)
- il18.S (interleukin 18 gene 1 S homeolog): marker via orthology, IEA based on IL18 (Hsa)
- cdkn2b.L (cyclin-dependent kinase inhibitor 2B L homeolog): implicated via orthology, IEA based on CDKN2B (Hsa)

Further genes annotated to more specific terms (6):
- clu.L (clusterin L homeolog)
- hif1a.L (hypoxia inducible factor 1 subunit alpha L homeolog)
- hif1a.S (hypoxia inducible factor 1 subunit alpha S homeolog)
- sod2.L (superoxide dismutase 2 L homeolog)
- sod2.S (superoxide dismutase 2 S homeolog)
- stat4.L (signal transducer and activator of transcription 4 L homeolog)
